Organism: Mus musculus (genes given as human orthologs)
Source: Harmonizome dataset MPO Gene-Phenotype Associations
Set type: phenotype
Association: gene-phenotype associations from phenotyping studies of knockout mice
Measurement: association by various assays depending on phenotype

Genes (51):
KISS1R, SIT1, CDKN1B, PTTG1, SELENBP1, TNFRSF25, BRCA2, E2F1, TNFSF10, CARMIL2, LCN2, KLF13, VDR, SLC22A6, UNG, ETS1, FAS, GADD45A, BHLHE40, FOXN1, MC2R, ADRM1, HLA-DQA1, RNASEL, FASLG,
RUNX2, CYLD, SOAT1, TCF3, STK4, IL10, CISH, ERRFI1, PTEN, ERAP1, BOK, INPP5D, POLD1, NFATC2, CDKN2C, IKZF1, CDK6, TBATA, IL2RG, PTPN22, SAC3D1, TNFRSF8, CDKN2A, TNFRSF10A, PIP,
CD28

Set: enlarged thymus
increased size of thymus (Mammalian Phenotype Ontology, MP_0000709)
Link: http://www.informatics.jax.org/searches/Phat.cgi?id=MP:0000709
